# all-trans-retinol dehydrogenase (NADP+) activity

Organism: Aspergillus nidulans FGSC A4
Source: Gene Ontology annotations
Aspect: molecular function
Evidence codes: IEA electronic annotation

Catalysis of the reaction: all-trans-retinol + NADP+ = all-trans-retinal + NADPH + H+.

Genes annotated directly (3):
- ANIA_03249 (uncharacterized protein): enables, IEA
- ANIA_05850 (short chain dehydrogenase/reductase family protein): enables, IEA
- ANIA_08896 (SDR family oxidoreductase): enables, IEA

Identifier: GO:0052650
Synonyms: NADP-retinol dehydrogenase activity
Parent terms: is a alcohol dehydrogenase (NADP+) activity
